GO term: cerebellar molecular layer development
Species: Mus musculus
Database: Gene Ontology annotations
Description: The process whose specific outcome is the progression of the cerebellar molecular layer nerve over time, from its formation to the mature structure. The molecular layer is the outermost layer of the cerebellar cortex. It contains the parallel fibers of the granule cells, interneurons such as stellate and basket cells, and the dendrites of the underlying Purkinje cells.
Identifier: GO:0021679
Parent terms: is a animal gross anatomical part developmental process; part of cerebellar cortex development
Child terms with annotated genes: cerebellar molecular layer morphogenesis (2)
Aspect: biological process
Evidence codes: IMP mutant phenotype

Genes annotated directly (1):
- Cacna1a (calcium channel, voltage-dependent, P/Q type, alpha 1A subunit): acts upstream of or within, IMP (results in development of cerebellum molecular layer) PMID:7697385

Further genes annotated to more specific terms (2):
Dll1 Zfp365
